Organism: Drosophila melanogaster
Source: Alliance of Genome Resources curated wild-type expression

Genes expressed here (2):
- ple (pale): (adult stage, in situ reporter) PMID:27936023
- Trhn (Tryptophan hydroxylase neuronal): (adult stage, immunohistochemistry) PMID:20177707; (adult stage, in situ reporter) PMID:20520823; 1 more

Structure: adult serotonergic SE1 neuron
Adult serotonergic SE neuron whose cell body is located laterally to the esophagus foramen (Valles and White, 1988). This cluster consists of two large and two small cells (Giang et al., 2011). At least some of these arborize in the subesophageal zone (Xu et al., 2016).
Identifier: FBbt:00110949
Parent terms: is a serotonergic SE1 neuron; is a adult serotonergic SEL neuron; part of adult brain
